apical junction complex
Bos taurus, Gene Ontology annotations

A functional unit located near the cell apex at the points of contact between epithelial cells, which in vertebrates is composed of the tight junction, the zonula adherens, and desmosomes and in some invertebrates, such as Drosophila, is composed of the subapical complex (SAC), the zonula adherens and the septate junction. Functions in the regulation of cell polarity, tissue integrity and intercellular adhesion and permeability.

Identifier: GO:0043296
Synonyms: apical cell junction complex; apical junction
Parent terms: is a cell-cell junction
Child terms with annotated genes: zonula adherens (4); bicellular tight junction (96); subapical complex (3)
Aspect: cellular component
Evidence codes: IBA biological aspect of ancestor; IEA electronic annotation; ISS sequence or structural similarity

Genes annotated directly (7):
- SHROOM2 (shroom family member 2): is active in, IBA
- RHOA (ras homolog family member A): located in, ISS; IEA
- AJM1 (apical junction component 1 homolog): is active in, IBA
- PARD3 (par-3 family cell polarity regulator): is active in, IBA
- FBF1 (Fas binding factor 1): colocalizes with, IEA
- CDH1 (cadherin 1): is active in, IBA | located in, IEA
- NECTIN2 (nectin cell adhesion molecule 2): is active in, IBA | located in, IEA

Genes annotated directly: located in, IEA (10):
- CGNL1 (cingulin like 1)
- CRB1 (crumbs cell polarity complex component 1)
- CLDN3 (claudin 3)
- CLDN19 (claudin 19)
- NECTIN1 (nectin cell adhesion molecule 1)
- NHERF4 (NHERF family PDZ scaffold protein 4)
- ACTG1 (actin gamma 1)
- SAPCD2 (suppressor APC domain containing 2)
- NECTIN3 (nectin cell adhesion molecule 3)
- ACTB (actin beta)

Further genes annotated to more specific terms (95):
MAGI3, E1BHK4, STRN, FRMD4A, RIGI, CCDC85C, LOC112444630, ASH1L, AMOT, LSR, AMOTL2, UBN1, MPP7, TBCD, CLDN11, CDH5, CLMP, CLDN25, PARD6B, POPDC3, TJP2, MAGI2, CLDN15, CLDN6, CLDN10,
PARD6A, WWTR1, TJP3, SH3BP1, RAP2C, CLDN9, LIN7C, WNK3, YAP1, CLDN7, CLDN34, CLDN18, CLDN16, WNK4, EPPK1, PATJ, TACSTD2, TJP1, CLDN12, CGN, RAB13, AMOTL1, CYTH1, OCEL1, CLDN5,
FRMD4B, ACTN1, ANK3, GSG1L2, CXADR, CLDN8, SYMPK, CLDN4, POPDC1, JUP, ILDR2, PARD3B, TRAF4, CRB2, CLDN14, EPCAM, TGFBR1, CLDN23, A0A3Q1M3R3, RPGRIP1L, IGSF5, PDCD6IP, FZD5, MXRA8, F11R,
PLEKHA7, MARVELD2, ARHGAP17, ARHGEF2, VASP, CLDN1, CLDN2, ECT2, PALS1, NPHP1, LIN7B, LIN7A, OCLN, MPDZ, VAPA, JAML, CLDN20, CLDN17, ILDR1, MAGI1
